# carboxypeptidase activity (GO:0004180)

Organism: Mus musculus
Source: miEAA, GO Annotations indirect mature

microRNAs (6):
- mmu-miR-17-5p
- mmu-miR-344d-3p
- mmu-miR-344e-3p
- mmu-miR-362-5p
- mmu-miR-410-3p
- mmu-miR-511-3p
